GO term: monocarboxylic acid metabolic process
Species: Macaca mulatta
Database: Gene Ontology annotations
Description: The chemical reactions and pathways involving monocarboxylic acids, any organic acid containing one carboxyl (COOH) group or anion (COO-).
Identifier: GO:0032787
Synonyms: monocarboxylate metabolic process; monocarboxylic acid metabolism
Parent terms: is a carboxylic acid metabolic process
Child terms with annotated genes: acetate metabolic process (1); lactate metabolic process (10); pyruvate metabolic process (57); creatine metabolic process (2); fatty acid metabolic process (229); biotin metabolic process (3); bile acid metabolic process (24); glycolate metabolic process (2); pantothenate metabolic process (4); formate metabolic process (3); D-gluconate metabolic process (1); glucuronate metabolic process (3); retinoic acid metabolic process (17); glyoxylate metabolic process (4); monocarboxylic acid catabolic process (86); monocarboxylic acid biosynthetic process (121); nicotinate metabolic process (2)
Aspect: biological process
Further genes annotated only to more specific terms: 339
Evidence codes: IEA electronic annotation

Genes annotated directly: involved in, IEA (7):
ACOT2 BAAT CYP1A2 CYP2C18 MCAT OXSM UGT1A1
